erythrokeratodermia variabilis et progressiva 4
Rattus norvegicus, Rat Genome Database disease ontology annotations

An erythrokeratodermia variabilis that is characterized by severe lesions of thick scaly skin on the face and genitals, as well as thickened, red, and scaly skin on the hands and feet and that has material basis in compound heterozygous mutation in the KDSR gene on chromosome 18q21.

Identifier: DOID:0080250
Synonyms: EKVP4
Parent terms: is a erythrokeratodermia variabilis; is a autosomal recessive disease
Evidence codes: ISO sequence orthology

Genes annotated directly (1):
- Kdsr (3-ketodihydrosphingosine reductase): ISO from OMIM; ISO from ClinVar PMID:25741868
